Organism: Rattus norvegicus
Source: miEAA, miRWalk GO mature

microRNAs (1):
rno-miR-1-3p

microRNA set: GO0060307 regulation of ventricular cardiac muscle cell membrane repolarization
